capsule polysaccharide biosynthetic process
Arabidopsis thaliana, Gene Ontology annotations

The chemical reactions and pathways resulting in the formation of polysaccharides that make up the capsule, a protective structure surrounding some species of bacteria and fungi.

Identifier: GO:0045227
Synonyms: capsular polysaccharide biosynthesis; capsular polysaccharide biosynthetic process; capsule polysaccharide anabolism; capsule polysaccharide biosynthesis; capsule polysaccharide formation; capsule polysaccharide synthesis
Parent terms: is a polysaccharide biosynthetic process; is a capsule organization
Aspect: biological process
Evidence codes: IEA electronic annotation

Genes annotated directly: involved in, IEA (6):
DUR, AT4G20460, MEE25, UGE1, MUR4, UGE3
